GO term: tRNA wobble base 5-methoxycarbonylmethyl-2-thiouridinylation
Species: Gallus gallus
Database: Gene Ontology annotations
Description: The process whereby a wobble base uridine residue in a tRNA is modified to 5-methoxycarbonylmethyl-2-thiouridine.
Identifier: GO:0002926
Synonyms: mcm5 modification; mcm5s2U34 biosynthesis; tRNA wobble base 5-methoxycarbonylmethyl-2-thiouridine biosynthesis
Parent terms: is a tRNA wobble uridine modification
Aspect: biological process
Evidence codes: IBA biological aspect of ancestor

Genes annotated directly (2):
- ELP3 (elongator acetyltransferase complex subunit 3): involved in, IBA
- IKBKAP (inhibitor of kappa light polypeptide gene enhancer in B-cells, kinase complex-associated protein): involved in, IBA
